NCIH2887
Homo sapiens, Harmonizome dataset DepMap CRISPR Gene Dependency

Non-Small Cell Lung Cancer cell line (Cancer Dependency Map)

Link: https://depmap.org/portal/cell_line/ACH-000251
Set type: cell line
Association: gene-cell line associations by sensitivity of cell line to gene knockdown
Measurement: relative cell proliferation

Genes (1152):
TRIM27, LRRCC1, SPATA25, KCNK6, ASPG, RIN2, KRT24, SYT10, SMAD1, TMEM218, CD109, TYSND1, KLK10, ISOC1, ZNF256, NKX3-2, PRKD2, PSD, C19orf33, FLT4, ITLN1, TDRD7, AKAP13, SPMAP2L, SQSTM1,
CHRM2, TAS2R1, CAV2, KIAA1549L, CATSPERG, HYAL1, DEFA5, ITGA11, CCDC14, GASK1B, FOXI1, MCCC1, ABHD14B, TMEM200A, TNFRSF11A, KCNQ2, SMKR1, KRTAP21-2, UBTD2, CRABP2, KDELR2, VSIR, RASEF, TMEM210, TEX55,
NLN, ZNF470, FABP7, PCDHA13, DDB2, PRODH2, TRIM5, LY9, GNA15, AVPR2, DDR2, FBXO27, CARD11, FNIP2, LVRN, NRIP1, NCCRP1, CBR3, ID1, KRTAP6-1, PRSS37, TRIM52, ZNF419, SLC38A10, NPFFR1,
NHERF1, PITPNC1, PLD4, GLIS3, SLC52A1, SMTN, PON3, PSMD10, ZNF561, DNAAF2, PAFAH1B3, LONRF1, FAM133A, ONECUT2, FANCD2OS, BARX2, HGH1, GSTK1, REPIN1, ARSA, CDK19, RAB11FIP4, RXFP2, CXCL12, PCBD2,
CDH18, CFD, TSLIG3C, PRCD, ARL13B, IL17RA, ZFP36, GPR88, ZNF703, FCRLB, TMEM38A, EPHB6, SLC9C1, STK31, PRIMA1, KRTAP4-6, NTNG2, DTWD2, GPR39, NENF, ZBED2, LCTL, PIK3C2A, SPACA3, SP140L,
CLEC1A, MC4R, MARCHF11, RPS6KA5, SRD5A1, NBPF3, ATP1B4, BAX, FBXO48, MAN2A2, VXN, DLK2, KCNJ11, ZSWIM5, ANXA11, MFSD12, OR2F2, GPR17, NOTO, IFI27, PHYH, MYO5A, PDE1C, CACNA1E, PDE4C,
ENDOV, PHKA1, TXNDC15, ZFR2, SNX9, PPP1R14A, SOFU1, MATCAP1, PRSS35, KCNN2, NKAIN1, MANSC1, GALNTL6, RAP1GDS1, ISM2, FCRL1, CHAC1, RASSF4, DUSP23, MRI1, CA3, ABCG8, AFAP1L2, ADRA2C, PLIN2,
CCN1, FAM120AOS, WDSUB1, MAP1B, TUT7, IGFLR1, ITGA6, FBLN7, ADRB1, GRIK5, NECAP2, RNLS, EIF2D, BST2, OR10A5, WNT8B, EBAG9, NOS3, SAMD15, RNF19B, ARRB2, GIGYF1, FZD6, LNPK, TST,
NECAB2, TBX18, IKZF5, TTBK2, SLC36A2, TMEM128, PHACTR2, SCLY, PLA2G4D, TMEM120B, PTCH1, MIEN1, PCSK1, GABRE, ATP6V0A4, PRIMPOL, SCARA3, HEY1, GMFG, SLC2A6, SNX19, NAALADL2, ADGRD1, BEND7, PEX26,
IRF2BPL, DNAJB9, TMEM196, BIRC7, CA5B, SEC22A, ZNF112, CLEC4C, PCDHB11, ACP6, CADM2, EIF4EBP3, HFE, HACD2, LCNL1, CUL4B, CPA5, RDH8, KRTAP13-2, ASIC4, OR56A1, HACD1, PHYKPL, SOWAHA, CST9,
SNX14, UBN1, SLC22A5, FNDC10, NT5C, TMEM41A, CHURC1, H3C3, MTX3, RASL11A, CRYGB, SOCS2, DMKN, CIMIP6, OR10G7, SNX33, GABRD, OR2G2, ANXA10, KRTAP13-3, LTBP2, TRPT1, SLC24A3, XPNPEP2, FGD6,
IRS4, MAP3K3, FXYD4, MIF4GD, BLID, FAM114A1, PITX1, TMEM130, SPATA22, IRAG2, GPRIN1, TNFRSF14, H4C4, RIBC1, CST5, ASZ1, SERPINB8, ADAMTS8, C1orf226, STC2, NEBL, PBLD, NDUFA7, KRTAP6-2, NINL,
ZBTB8A, SLC22A23, PTK2B, PLEKHG4B, CNIH3, MYH14, SCN3B, ZNF655, CHI3L2, IRF1, BRI3BP, FLT3LG, FBLN5, TCHH, AGL, KRTAP5-6, NAP1L5, VWA8, FREM2, PLSCR5, ACP4, TASOR2, APOOL, CCL5, TFPT,
ZBTB26, ZBTB25, ZNF608, GPR101, TSSK1B, MACROD1, KLHL20, MKNK1, CCL21, FER, VWC2L, TMCC1, CBY2, NT5E, ZNF875, KTN1, ITPKC, SAP30, STMN3, BMF, NUDT12, CD164, NRK, DPYSL3, TTC21A,
TPM1, NQO2, PKHD1L1, DUSP22, SYT12, TMEM154, CSNK1A1L, GSTO2, CNBP, PGBDF, CSNK1G1, SLITRK6, MYO3A, CDHR2, H4C13, ZNF536, PRR7, SLC20A2, DACH2, FLT1, ZNF800, CELSR3, SLFN12L, FMC1, SCGB3A2,
ZNF793, TMEM256, UBE2K, PRKCSH, TMEM198, RNF185, ATP1A4, COLGALT2, OR9Q2, MON1B, APLP1, ARHGAP25, SLC71A1, DPP3, EIF4EBP1, AK7, ACTR3C, PRRC2B, S1PR2, ACAD10, SLC5A5, PTH2R, FAM174A, JMJD7, SPEM2,
HNRNPA0, WDR54, B2M, PCDHB7, IL12B, SLC15A3, XPNPEP1, OBSL1, SPANXN5, ZFP57, ARHGAP27, SNX22, EIF4G3, H4C1, SHROOM4, ADCYAP1, MYADM, ARLN, APOC1, SOX15, SLC67A2, PLCZ1, SEL1L2, ILKAP, SERPINI2,
RGS9BP, GAB4, RTN4RL2, HNMT, SCRT2, ZNF552, LCN10, YAF2, DNER, PPP4R4, PTPDC1, APBA2, IZUMO3, QKI, PLPPR5, MYL7, ZSWIM2, OR6N2, HSPB8, SUV39H1, FUT6, CDNF, UVSSA, STYX, NUCB1,
NPTN, ADCY8, RWDD2A, PDIA5, SMIM7, LTBP3, ABHD16B, TDRD12, MPV17L, LIMD2, TMCO4, KLF9, FASTK, RORB, CCDC149, WNT9A, PALLD, EXOC3L1, MYOZ3, MBNL3, DIAPH2, CCN2, CLDN23, SLC8A3, THTPA,
GRM8, TMEM192, SLCO1A2, BOD1L2, FBXL2, ITGBL1, MFSD8, ADGRB1, CHST7, FMN1, PDGFC, ANO3, ACTA1, TM9SF2, INSC, IL17RE, SOCS6, SLC14A2, MRFAP1L1, C4orf46, CCDC71, RAB21, DYNLT3, JTB, DENND2A,
TP53INP2, ARID4A, PAXX, PRKN, MROH1, GALNT16, PHLPP1, PMS2, TMEM156, SYNE4, IQCK, HES7, LRRN4, ALOXE3, THAP4, GSTCD, PLEKHM2, COL22A1, PRSS33, FAHD2A, CNGA2, ZFAND5, B4GALT7, FBXO42, SPNS1,
TRDMT1, VCPKMT, H2AZ2, ZNF524, ACE2, TCF19, CASS4, LAMC1, MEMO1, KIAA0513, RFXAP, PIP4K2B, RTL3, TMEM185B, PLCD1, LRATD2, DOK4, CCN5, CTSD, CD302, GOLGB1, STMN2, H4C5, IL4, CYP27B1,
SLC23A1, RAD21L1, RNFT1, ANKRD30A, BOD1, CHL1, PARD3B, NTPCR, SLC16A11, GLDN, WDR83OS, RNF148, PDE6C, IFI44L, SLC46A3, SLC22A2, FKBP2, HOXB9, TP53I13, CYP4F2, MXD4, MYO1B, OR2M5, ZKSCAN4, CEND1,
UBQLN1, GGN, NDST4, SLC25A34, PCDH12, TATDN3, MRM1, PLA2G1B, ZNF414, PEBP4, CHGA, EPM2AIP1, CLIP2, ZNF850, RGS5, CFAP263, DIRAS3, POMGNT2, SLC10A3, PYDC1, KIR3DL3, NFKBIB, GCNT2, H3C7, SLC9A5,
GGT6, AMIGO2, PLBD2, LAMB4, MKRN1, PEX16, VSTM5, TSPOAP1, HLA-F, TP53INP1, ACADS, HYCC1, UPB1, GLTP, KCNIP1, TNFRSF17, MMAA, PCDHGB3, SIGLEC5, ANXA8, DIPK1C, GRHPR, RFX6, TRPV3, FLG2,
SLC4A4, MSRB2, SPATA31G1, TAB2, CTBS, ENPP7, CELF3, TMEM229A, SLC17A5, ZSCAN31, H3-3B, ULBP3, NIPAL2, HTR1F, XKR7, BPHL, NEUROG3, NIPAL3, ISOC2, KLF14, GPR35, PCDHGC3, ARHGDIA, NEU3, SLC25A10,
LRP4, ADRA1B, FADD, POFUT2, MICB, ZNF70, RFPL1, PEBP1, S100A5, RBAK, SLC36A3, MICAL3, TMEM236, C3orf62, HNF1B, TCIRG1, MAST1, CBY3, CCDC146, IPO8, CEBPB, USP53, APOBEC3B, CMAS, GLS2,
CLCN5, CSPP1, THEMIS2, FAM120C, LRP1B, MAGEH1, KHDC4, SDF2, CEMIP, FAN1, SPRED3, FZD3, MYO19, NEU1, DIAPH1, HTR1A, SFMBT1, MXRA7, EGFLAM, SOCS3, ZNF28, TTPAL, ANXA1, LRRC73, SLC35E4,
OGG1, SLCO2A1, FYCO1, SIX4, CRBN, ROR2, IL17A, RPA4, SLC6A20, VAX2, MOSPD1, TMED3, EPB41, HRCT1, TMEM209, PPIC, PARP12, CHST10, SFRP2, SYTL2, TMPRSS6, IL1B, PHYHIPL, RITA1, ESYT1,
CRYBA2, RILPL1, SLC6A16, PTGR2, CHGB, TMEM9B, AIMP2, RPE65, TRIM41, ENAH, G6PC3, DUS3L, TMEM35B, H4C3, OR5P2, STRA6, XXYLT1, FKTN, LYVE1, ATP5MC1, KNCN, OCSTAMP, ABHD15, ATOSA, CCL24,
WDR88, CADM1, MEST, MASP1, NFE2L2, CD68, MBLAC1, SERGEF, HOXC11, PDGFRB, NMNAT2, KRTAP10-2, TNKS2, SSUH2, NFE2L3, PTCH2, ZNF689, ARHGEF4, RABEP1, CNPY4, ISLR, CLVS1, SMYD2, COL4A1, PALM3,
TSLIG3A, FAR2, ADGRA3, LYRM1, MCIDAS, RS1, IL9R, ELL3, UBE2O, PDE6A, H3C1, PRRG1, EPHB1, HPS3, ALG12, MRGPRF, BDH1, OR2J3, BCAM, OR4M1, SLC24A5, PRICKLE3, LDHC, FBXO3, GALNT6,
DDN, XK, MINDY2, ANTKMT, SLC18A2, PRAF2, KRTAP22-1, HNRNPR, HM13, ALDH1L1, ZNF773, B9D1, PSAT1, SIMC1, OR9I1, RABL2B, CENPX, RCHY1, EDIL3, CDKL3, ZNF704, TP53BP1, SCNN1B, MXD1, ASPRV1,
FAM24A, PLPBP, KLHL24, REX1BD, PROCA1, RNPEP, MAML1, RHOT1, SNTB2, HSPG2, ABHD12, LAMP1, SCARA5, MMP14, FGF17, LCA5, FAM3D, CASP7, RPUSD1, GOLGA5, STAC3, CCL3L3, KREMEN1, PRR35, SOX3,
KRTAP19-7, MUC15, NFIC, AGO2, LAMP3, CCL4, DAP, ANKRD39, PTPRG, CX3CR1, PRPS1, C17orf75, GCNT1, TSHZ1, CYBB, MYEF2, USP50, ALKAL2, TRAF4, MEOX2, FXYD5, PSMF1, PIAS3, ANKRD27, CATSPERD,
ISLR2, BNIPL, KLK8, SAMSN1, ZNF585B, RRP36, FZD5, SZRD1, FBXO33, SPNS3, NCAN, SGCZ, TGFB1I1, CDH19, NPM2, CCL11, ZNF69, ABCC9, CEACAM16, CLPTM1, KCNQ4, LENEP, TENM1, TMPRSS4, CCDC13,
H2AC7, BMP15, SLIT2, CAST, XKR8, LRIT1, CLDN19, UTF1, CHCHD6, TBCEL, RHOF, SYNPO2L, DHRS7, DDRGK1, VAV1, AGBL5, PRR29, KRTAP4-4, NME8, SIRPD, C1QL1, AP3S2, GPHA2, ANKRD23, NTF3,
HSPA12A, GLIS1, DYNLT1, VRTN, OR6C2, ITPRIP, LAMB2, DENND10, ZBTB49, PCGF6, PRXL2C, SVEP1, LGI4, MFSD11, TTC22, C16orf96, ETFA, LGALS7B, BRK1, ALOX5, GRIA4, APOA5, ASCL5, ZC2HC1A, SNRPN,
CKS2, RSAD1, UCP3, TSPAN18, MSRB1, C2CD4B, ZNF432, BDH2, NEUROG2, OR52W1, P3H4, SCAPER, CARF, CCDC9B, SPOPL, RBP2, FGF13, RADIL, CYP11A1, PFKFB2, LIM2, PMAIP1, EDEM2, CACNB4, TESPA1,
TMEM115, PPFIBP2, TMEM17, CCNO, SLC43A3, ELF4, OLFM4, NUDT11, PKD2L1, DRD1, OR1J1, TGM6, FEZF1, ADAMTS1, FCGR2A, PTPN13, STPG3, PPP1R21, ZNF80, RASIP1, HES3, CRYGA, WASF3, HLA-G, GHDC,
ZNF286A, C11orf52, TOR1AIP2, NPB, MPO, FOXJ3, CA8, E2F1, KCTD15, ODAD3, IFT70A, SMIM21, HEATR9, OR8H3, PGM2L1, APRT, LHX4, ENTPD7, LILRB2, CADPS2, LMNA, PCDHA9, PGBD1, RBBP9, SRMS,
GNAT1, MOG, KMT5C, RAB33B, C2orf68, ELOVL4, FBLN2, KYAT1, NME2, MZT2A, C17orf58, BCL7C, FMO1, WDR76, ASF1B, MPST, CLTB, CREB3, NAPSA, TAC3, DOCK10, ZNF48, ST14, HELT, MFGE8,
AVPR1B, A3GALT2, STK35, PTGER2, TMEM202, PLEKHG2, PPP1R13B, RMC1, SPMIP6, MSRB3, XPO7, ADGRF5, MARCHF6, SLC75A1, DTX4, OR52N5, HMOX2, VPS26C, SHFL, NEGR1, LCN8, ATXN1, ITPR3, IL36G, ATAT1,
SDHAF1, FZD2, PGAM5, TBXT, PLIN4, OR1Q1, KLK5, CCT6B, CYP11B2, CSDE1, TMEM107, GLMN, ZNF548, TAPBPL, RANBP17, GPR65, PLXNA2, PRDM2, ZNF346, CHST8, SMG8, KIF26A, TNFSF11, PDGFD, MEA1,
SMAD9, GGNBP2, AP3M2, CD5L, SPACA1, TF, THNSL2, FUNDC1, LMCD1, TMC2, POLR1D, CDX4, C1QA, SDHAF4, BCL9, FAM43A, APBB2, PDGFA, GNRH2, TNFRSF1A, MXI1, KCNIP3, MT1F, RAB25, MMD2,
S1PR4, GGH, REXO4, PBRM1, TIMM17B, GRIN2B, CYP26A1, PPM1H, ISG15, SFRP1, TBC1D10B, AHCYL2, RRAGD, PCNX2, PIGH, GPRASP1, MAGEB2, ZNF195, DEFB127, COMMD1, ZDHHC22, H2AC11, TTLL7, LDLRAD1, DKK1,
CHLSN, MPZL3
